Organism: Homo sapiens
Source: Harmonizome dataset GO Biological Process Annotations 2015
Set type: biological process

Genes (713):
CELSR3, SLC16A1, TNFSF15, LRRK2, CASP5, PID1, PAEP, RAB11FIP3, MDM2, ABCC8, KCNN4, TRAF6, SLC9A1, NKD2, SPAG5, YWHAZ, TARDBP, C5AR2, IRS2, C1QTNF12, ERBB4, PARL, NRXN1, UHMK1, ZIC1,
PCM1, CABP1, CD2, BANK1, CDC42, NEDD4L, PRKACB, ABCA12, PRKCA, TEK, RAB11B, NR1H3, GZMB, GLMN, PLA2G6, TWIST1, C1QTNF3, SLC25A5, VPS4A, VAMP7, MIEF1, NFKBIA, RHBDD3, PIK3R2, IPO5,
SLC26A4, NSD2, SERP1, MIF, ITPR1, XPO4, MCU, EMD, TLR6, RAP1A, NLRP12, TGFB1, OPRM1, FBXW7, SIK3, TRH, CDK1, CACNA1C, IL18R1, EIF2AK3, DRD3, MXI1, HDAC3, PDE8B, RHOQ,
IL18, SEC16B, PTCH1, PPP3CB, DPH3, CCR7, MTNR1B, BMP7, FNDC1, SCFD1, NEK2, SYCP1, GHRL, ITGB1BP1, XPO1, ACTN2, RSAD2, ECT2, CD276, TNFRSF14, TNFRSF4, LEPROT, TENM1, PRKAR2B, IL33,
SMAD4, INPP5K, C5, CYLD, CD14, ADAM8, ATG5, PARP1, MDFIC, DAB2, NF2, SLC8B1, ANXA1, LYN, INHBB, ARHGDIA, PPP3CA, TNFRSF9, CCDC22, MYO1C, OGG1, CHP1, IL13, MFF, CLOCK,
CD40LG, NLRP2, WASL, FKBP1B, FOXA2, STXBP1, ENSA, OXCT1, RHOA, RAPGEF3, CEP120, SIX4, TFDP1, GAPVD1, TCAF1, DMAP1, DYNLL2, IRS1, CEMIP, AKT1, OTUD7B, HLA-E, SNAP25, ACHE, VEGFC,
CEP131, CD2AP, IL36RN, FIS1, IRF3, TXN, SPCS2, TLR7, SORBS1, GCG, PKD2, FGA, NOD2, RASSF5, PTGER4, GOLPH3, ABL1, CACNA1A, NPFF, RBPMS, PKDCC, CELSR2, CDK16, CDH1, MMD2,
PYDC1, SSTR3, FLCN, MYRIP, STXBP5L, NUMB, SNX12, JUP, UCN3, BTN2A2, HTR2B, CD27, CHERP, TLR4, ITGB1, YWHAE, BCL3, MARCKS, RAPGEF4, MTOR, DRD2, IL6, PINK1, BMF, PTPN14,
DRD4, CACNA1E, RSL1D1, KCNG2, LEP, TBC1D1, PFKFB2, CAV3, TMEM59, ADRA2C, BCAS3, EGF, IL5, TRIM29, SLC30A8, CLEC4E, TLR2, TNF, IGF1, NDFIP1, VAMP3, PRDX1, GNAQ, APOD, CARD8,
LYPLA1, CACNA1D, PPP3R1, APC2, SPCS3, SPHK1, EDA, CD40, STX7, SYBU, FGG, TEX15, TACC3, RHBDF2, ITPR2, SIRT1, PPARD, RGCC, CLTRN, SLC51B, ARHGDIG, MYO18A, FOXP3, CNST, OAZ2,
ANG, SLC25A4, VAMP4, STX1A, RBP4, RHOG, RACK1, RCC2, TLR9, CHRM1, EGFR, TBC1D10C, CLEC5A, DACT1, PRNP, PRKACA, SRGN, SHH, NKX6-1, LRRC15, IFNG, SAA1, SRC, AIM2, AP2M1,
PDE2A, ZNF384, EPHA5, DNM1L, ATCAY, DMTN, PYCARD, RANGRF, PDCD5, PPIA, RALB, AAK1, G3BP2, SEC24A, KPNA1, TNFRSF21, ALOX15B, NR1D1, BAD, IL12B, DNAJA1, CDC50A, HDAC6, NFKBIE, TRAF2,
RABGEF1, SFN, ARFIP1, CDK5, CIB1, PRKCI, CACNA2D2, WWP2, CCNB1, FAM3D, STX6, SOX4, APOA2, BID, MDFI, HYAL2, SRI, GCK, ISL1, TLR3, GPLD1, SNX33, FFAR1, AGTR2, CRH,
STING1, TGFB3, STX10, ADAM9, GIPR, KCNB1, SCAMP5, CARTPT, CRP, GOLPH3L, ANP32B, ITPR3, PBLD, SEMA5A, CCL5, KRT20, IQGAP1, IFNA2, LILRB1, CDK5R1, CASP1, FCN1, PCK2, FOXP1, SMAD3,
VPS28, AKAP6, GHSR, UTS2, NMT1, DYRK2, SPIDR, CEP290, CADM1, UACA, DOC2B, HNF4A, CRTAM, RAB8A, CDK5RAP3, PRKN, SH3TC2, TMBIM1, PRKCZ, MIDN, AKAP5, THRA, TRIM40, SEPTIN2, AXIN1,
LACRT, UQCC2, TRAF7, CAMK4, BCL2L11, GDI1, CCL19, DACT3, G6PC2, PPP3CC, USP17L2, MAPK14, ARF6, CDKN1A, WDPCP, ADCYAP1, IFNAR1, GIP, IL23A, MBTPS1, TLR5, GJA1, GLUD1, CHRM3, PPFIA1,
EPB41L5, TLR1, PLK3, CD34, F2RL1, RAB11FIP5, SORL1, TRIP6, SP100, FZD1, PKIA, PSMD9, KCNAB2, PANX1, STX8, IFI27, PDZK1, PCSK1, SIX1, GCC2, YWHAG, HDAC8, SNAI2, JAK2, SUFU,
APOA1, PMAIP1, LZTS2, NFKBIL1, PDPK1, FKBP1A, SIN3A, GATA3, SFRP1, CDCA5, BAMBI, ANKRD1, SLC2A2, BMP8A, RACGAP1, KCNS3, BORA, RAMP3, HADH, PIK3R1, CTNNB1, SYTL4, KIF20B, GLI3, C2CD5,
PKD1, LITAF, APPL1, PRKAR1B, LRRC32, CPT1A, PPM1B, RAB11FIP1, PRKAR1A, SSTR5, ANK3, MYCBP2, TNFRSF1A, CSK, CAPN10, TOR1A, GOPC, PPP2R5A, CHIA, TP53, SIDT2, MAPK7, TLR10, RIGI, TAX1BP3,
GLP1R, REST, NLRP1, LYPLAL1, P3H1, KCNA5, CLTC, RAB14, ADIPOQ, SIRT4, PRKCE, E2F1, LMNA, WAPL, OGA, SYT7, PIK3C3, P2RX7, CAMK1, DDX4, OAZ1, RFX3, LATS1, PPID, NDFIP2,
SFRP5, HSP90AB1, CHP2, ADRA2A, GPR68, EDAR, MAVS, TFAP2B, MTCL1, FGB, ARHGEF16, DPP10, FLNA, RHBDF1, DNAJC1, IL1A, MIEF2, DYNLL1, SFRP2, VTCN1, SSC5D, DLG1, PARP10, RAB29, TPR,
HCAR2, LCP1, SUMO1, PTPN11, KANK1, PCNT, TNFSF4, ARRB1, BCL2L1, AACS, GPM6B, TREM2, IL26, LZTFL1, TGFB2, LGR4, NCKAP1, VAMP8, TNFSF14, PTGS2, BMP6, C2CD2L, UCP2, B3GAT3, BMP4,
BARD1, NLRP10, TONSL, NR1H2, YWHAH, RBM22, NF1, LDLRAP1, CSF3, PARK7, GAS6, PICALM, TCF7L2, CRIPT, BCL2, TRIM16, SNX3, VIP, SMO, FGR, IL10, HIF1A, IL33R, SYT5, SEC11A,
KCNJ11, KIF5B, FZD7, APC, EFNA5, CARMIL2, IL4R, NR0B2, STXBP4, WNT3A, DAB2IP, NDEL1, AXIN2, STX3, ACVR1C, SPCS1, RABGAP1L, CD38, ACSL3, RAB11A, HAX1, PPM1A, IL2, DNAJC27, ITGA3,
FFAR4, CD36, SYNJ2BP, YWHAQ, BLK, CD274, CLIP3, BMPR1A, EPHA2, TGFBR1, GREM1, PHPT1, YWHAB, INS, FAM89B, SREBF1, RAB23, MMD, RPH3AL, ANXA4, GLUL, PLA2G1B, PTPN1, MAPK8, RFX6,
KNSTRN, CDC50B, OR51E2, RB1, ERP29, PDX1, PSMD10, ASTN2, ANGPT1, GSK3B, PFKL, TLR8, NEUROD1, FFAR2, CD58, RANGAP1, WWTR1, CSF1R, NDUFAF2, CLEC9A, LRP5, AKT2, BMAL1, KCNC2, ATP5IF1,
NODAL, XBP1, TRIM28, ADRB1, GPD1L, RBCK1, MED1, CNR1, SLC2A1, GPAM, VAMP2, PIM3, WNT5A, TTC8, NOS2, GBF1, CCL3, LRP1, RER1, WNK3, CLEC6A, SLC25A6, BECN1, KIAA0586, COMMD1,
FBXW11, SIRT2, GPER1, PFKM, SERGEF, SYK, GJA5, VTI1B, SEC11C, TCAF2, HMGCR, SYT9, KCNE1, PDE3B, FAF1, LIF, IL1B, CASP8, ABL2, ICE1, NLRP3, STX4, TRIM27, F2R, PRKACG,
B9D1, BRSK2, CIDEA, FYN, NLGN2, UFL1, AR, UBR5, PER2, PKIG, RALGAPB, PRKAR2A, ZPR1

Gene set: regulation of protein localization
Any process that modulates the frequency, rate or extent of any process in which a protein is transported to, or maintained in, a specific location. (Gene Ontology, GO_0032880)
Link: http://amigo.geneontology.org/amigo/term/GO:0032880
